Organism: Mus musculus
Source: Mouse Genome Informatics, Mammalian Phenotype annotations of single-gene genotypes

Genes whose perturbation gives this phenotype (1):
- Mpzl3 (myelin protein zero-like 3): Mpzl3<rc>/Mpzl3<rc> PMID:12514744

Further genes annotated to more specific terms (4):
- Esr2 (estrogen receptor 2 (beta))
- Gfra1 (glial cell line derived neurotrophic factor family receptor alpha 1)
- Gfra2 (glial cell line derived neurotrophic factor family receptor alpha 2)
- Sgk3 (serum/glucocorticoid regulated kinase 3)

Phenotype: abnormal hair follicle regression
abnormal length of time for the onset of catagen phase of the cyclic transformation of the hair follicle
Identifier: MP:0003875
Parent terms: is a abnormal hair cycle
Child terms with annotated genes: accelerated hair follicle regression (4)
